Transcription factor: CENPT (centromere protein T)
Species: Homo sapiens
Database: ChEA3 tissue library, adipose
Content: genes co-expressed with the factor in samples of this tissue

Co-expressed genes (300):
KAT2A, SH2B1, APBB3, LCAT, SNRNP70, PRR14, TAF1C, SH3GLB2, CDK9, CDK10, AKAP17A, INO80E, FAM193B, KIFC2, MTMR9LP, DCST2, RGL2, FBXL6, GDPD3, ENGASE, CDC37, PHF1, WASH3P, CHKB, EPOR,
SDR39U1, PCED1A, WASH6P, BGLAP, HSF4, NPEPL1, WASH2P, SRRT, PLA2G6, PILRB, CCNL2, TRIP10, MAN2C1, NXF1, TMUB2, TEPSIN, GDI1, TNFRSF14, DXO, ULK3, SH3GL1P3, QTRT1, TBCD, ZNF692, ARRDC1,
ARHGAP33, CCS, FAM229A, UCKL1, LZTR1, AC255361.1, NPDC1, SPSB3, ZMIZ2, INPP5E, STARD3, HDAC6, TUBGCP6, SAP25, CPLX1, PNKP, FRS3, PKN3, HDAC10, TBC1D17, FHIP2B, GIGYF1, EGFL8, MYO15B, NEIL1,
PLD2, VPS28, CDK5RAP3, CSNK1E, NOXA1, FAM156B, LIMS2, RP11-864I4.1, SIGIRR, LGI4, MBD6, ALS2CL, PLA2G4B, RHOT2, PRICKLE4, ABTB1, ZNF76, TUBG2, RP4-800G7.2, UBA7, ATF6B, WASH7P, DNAJB2, ATG4B, ARHGEF1,
LENG8, CLK2, IRF3, TTC31, TMEM74B, HDAC7, FLOT1, GORASP1, MUS81, CRTC2, HIP1R, CDH24, SIRT7, MLXIPL, VARS2, DCAF15, PABPN1, CDK11B, EGLN2, MAPK11, SLC25A28, TYK2, ACD, ZFYVE19, TMEM259,
MZF1, HECTD3, PPIL2, GSDMD, ZFAND2B, IFFO1, ADCY4, RGS11, TINAGL1, FADS3, SCARF1, MBD1, LPCAT4, INTS11, CXXC1, USF2, CCDC154, NSUN5P1, SCNN1D, MAP3K6, EXOC3L1, TTLL3, SHFL, BCAM, WASHC1,
DPH7, CHRD, CTDSP1, WDR45, PARP10, MOB2, TRMT1, NRBP2, MED15, FBXO44, STING1, ZNF276, CPSF1, USP21, FO538757.1, DUS1L, PCBP4, SPOUT1, CDK11A, ASCC2, EXD3, STRADA, MAPK8IP3, RXRB, EML3,
SORBS3, NHERF2, EGFL7, DDX11, ADAM11, ZNF251, NISCH, ARHGAP4, SIN3B, STAT6, CD151, RNF31, PYGO2, ZFTRAF1, CNPPD1, AKAP8L, NAXD, STPG3, GABBR1, BAG6, RING1, PEAR1, MAPK3, JMJD7-PLA2G4B, TRMT2A,
PPT2, ESAM, WRAP73, CSAD, TMEM175, SYVN1, C2CD4C, TNK2, RAB24, SSH3, TMEM109, GALT, INTS15, PNPLA7, RAPGEF3, RAB11B, ADM5, ANAPC2, MINK1, CHTF18, RANBP3, TUT1, SLC26A10P, FLOT2, ACBD4,
AAAS, RASSF1, CRIP2, HCG4P11, CSNK1D, CCDC17, EXOC3, NUCB1, YJU2B, PAXX, C6orf136, GJA4, IDUA, NSUN5P2, PNPLA2, RAD9A, GET4, RASIP1, NPIPA1, CROCC, AC009336.19, YBX2, FCGRT, MUM1, NAPA,
GRK2, COX4I2, PI4KAP1, OTUD5, RFNG, TNFRSF25, ARAF, PBX2, DENND4B, SART1, CYBC1, MAP3K11, PIDD1, XRCC3, PAN2, LEMD2, ABHD14B, DDAH2, LY6G5B, MATCAP1, VIPR1, AVPR2, MLLT6, TELO2, FHOD1,
FOXS1, TMEM198B, TLE5, TBKBP1, SLC25A29, ARHGAP27, SH2D3C, PPP2R3B, PIGZ, CYGB, VEGFB, POLL, PBXIP1, ACTR1B, DHRS1, ACCS, CLASRP, HSPB1, SEMA5B, ZNF316, LIME1, YJEFN3, CIMAP1B, SMPD4, CRELD1
